Transcription factor: ZNF800 (zinc finger protein 800)
Species: Homo sapiens
Database: ChEA3 tissue library, ovary
Content: genes co-expressed with the factor in samples of this tissue

Co-expressed genes (300):
ZBTB41, WASL, ZNF680, ZBTB44, KRIT1, ZNF148, MKLN1, GLRX5, ZNF107, AFTPH, ZNF322, EXOC4, PLCG2, SP3, ZNF451, LMBR1, ZNF644, OXR1, DDX6, DPY19L4, ZNF518A, CREB1, HIPK3, PCMTD1, PPP4R2,
ALG10B, ARL5A, BMPR2, FNIP1, MFN1, KANSL1L, XIAP, AKAP9, PHIP, KCTD12, KLHL24, CREBRF, FEM1B, ANKIB1, MORC3, AHR, ZMYM4, VCPIP1, FHIP2A, TIA1, RICTOR, ZNF254, SACK1A, ZMYM2, EDEM3,
RIF1, MOB1A, ZNF770, PUM2, PHC3, PATJ, CD46, STAG2, OMA1, BIRC6, UBN2, ZNF138, ATM, UBR2, POT1, ZNF292, STEAP2, PIK3CA, SERP1, ADD3, FBXL3, RBM27, NRIP1, VPS13C, TMEM106B,
GTF2I, ZBTB10, ATOSA, GOLM2, SPAST, ZNF655, ZNF681, REST, DENND1B, PNRC1, CUL5, EPC1, CARF, NCKAP1, AC003989.3, PCGF5, NRSN1, ZNF354B, GABPA, ZNF808, MAN1A2, FAM8A1, DCUN1D1, PURB, PPP1R9A,
SF3B1, HBP1, SH3YL1, PPP4R3B, ZNF543, UBE3A, ZNF33A, XPO1, PCMTD2, MAGT1, ZNF626, SESN3, ZDHHC20, THNSL1, FOXN2, FBXL4, UHMK1, THADA, TBL1XR1, PRKCI, SAMD9, NPAT, ZNF623, SUCO, MTND5P26,
PREPL, PPM1A, BNIP3P40, DENND11, COP1, MTPN, SLC30A6, PPEF2, PLLP, PCNP, USP53, LMBRD2, SGMS1, LIN7C, ARHGAP5, ZNF91, IRF2BP2, KCND2, MINDY2, MBOAT1, TMEM87B, SFT2D2, MAP3K1, PIK3C2A, EIF2AK2,
APPL1, PHF20L1, DIPK2A, NHLRC2, ZBTB33, MAT2B, B3GNT2, ZKSCAN1, DMXL1, ZNRF2, RBM12B, SLC5A3, TMEM260, SNX13, ZMYM1, SKIL, HNRNPLL, SAMTOR, RLIM, ZC3H11A, SPG11, INO80D, WAPL, ATL2, EFCAB14,
SLC25A40, ZYG11B, AGL, SCAI, ZNF252P, VPS50, ZMYM6, YTHDF3, PLXDC2, TOMM70, LPP, PEX1, PPP1CB, NDUFB1, BMPR1A, HSPE1P13, EXOC1, RSBN1L, ATP6V1A, AFF4, CASD1, AP000769.1, LRPPRC, AZIN1, LMAN1,
KMT2C, LRRC58, CCNT2, CTDSPL2, ZNF708, TRAPPC8, ARPC5, ZBTB11, CFAP97, CTNNB1, TMEM165, LIFR, EEA1, KLHL9, RO60, ZNF117, MGAT4A, ZNF525, ESYT2, CAPN7, MTATP6P19, TNKS, MTND2P2, PARP14, ACAP2,
AP001052.1, GMCL1, ZNF250, NDUFB4P6, ENPP4, SCAF11, GTPBP10, NR1D2, DENND4C, TRUB1, AVL9, FZD3, PDS5A, SYPL1, FRS2, SOCS5, C5orf24, TMED10, TNKS2, MBNL1, CAND1, SLC35A5, IREB2, TMEM248, IFIH1,
TC2N, POLR2M, CGGBP1, FBXO21, SRPK2, PPIP5K2, KATNBL1, SLC30A9, HEATR1, ESR1, HSPE1P11, SETX, ZNF493, DCTN4, MARCHF7, CEPT1, IQGAP1, RBBP4, TP53INP1, ARHGAP12, TRMT1L, DTX3L, NDUFS1, ZNF737, RINT1,
ZFP62, SMAD2, SLC25A36, IFIT5, RAB22A, NUP205, ATF7IP, PDCD4, RIMBP3C, RAB11FIP2, RIMBP3, CNST, SCYL2, CD2AP, RLF, MRPL42, ATP2B4, EPC2, CPNE3, RP11-211A18.1, PTAR1, STAM2, EFR3A, ZFX, MON2
